# salicylic acid

Organism: Homo sapiens
Source: DSigDB
Evidence: text mining of abstracts

Genes named with it (111):
- TTN (titin): PMID 23795397, 23981045, 20346167, 22369551, 22339095, 23955979
- YME1L1 (YME1 like 1 ATPase): PMID 22563930, 23532072, 22497207, 24245741, 22837762
- SLC26A5 (solute carrier family 26 member 5): PMID 20388516, 20957507, 21071769, 21166269, 24138858, 23746629
- COX8C (cytochrome c oxidase subunit 8C): PMID 24712652, 21831328, 23219581, 22122360, 24874482
- UBE2K (ubiquitin conjugating enzyme E2 K): PMID 20007967, 22253727, 22383540, 22699612, 21726402, 24845074
- LOX (lysyl oxidase): PMID 22798060, 20349083, 19939946, 20969806, 23880093, 23526882
- GUSB (glucuronidase beta): PMID 21717056, 20198573, 24146062, 20352262, 20179934, 21093555
- MYB (MYB proto-oncogene, transcription factor): PMID 23046089, 24431192, 23067202, 22083650, 23555750, 24893956
- SOD1 (superoxide dismutase 1): PMID 20576504, 20727010, 23479061, 21130907, 22207056, 24303739
- PLXNA3 (plexin A3): PMID 23930639, 24316708, 22186749, 20488570, 23534027, 22777167
- SYF2 (SYF2 pre-mRNA splicing factor): PMID 24935842, 24124295, 19487435, 21453430, 19843314, 21674754
- ISYNA1 (inositol-3-phosphate synthase 1): PMID 20437729, 20141812, 22372380, 22800701, 24932124, 23323181
- TBX1 (T-box transcription factor 1): PMID 20428041, 22876961, 23116333, 20198573, 21726238, 22410205
- CSF2RA (colony stimulating factor 2 receptor subunit alpha): PMID 22112217, 22539187, 24847342, 22291202, 21320694, 22499208
- SLC7A1 (solute carrier family 7 member 1): PMID 22499208, 24431522, 22722774, 21950167, 22231370, 22245913
- NANS (N-acetylneuraminate synthase): PMID 22431060, 22299110, 23807256, 23406626, 20416522, 22389967
- CYGB (cytoglobin): PMID 22782648, 23257077, 22947164, 19948161, 20348432, 20444228
- SNAI1 (snail family transcriptional repressor 1): PMID 23992812, 25045639, 20434311, 22971266, 22389966, 23870714
- CFB (complement factor B): PMID 25044896, 24847976, 23849120, 24037075, 24200648, 22232897
- SLC52A2 (solute carrier family 52 member 2): PMID 20209179, 20621100, 21392692, 22482249, 19905848, 24473721
- TXN (thioredoxin): PMID 22305069, 23512122, 23903318, 20181750, 20488891, 22124805
- ERN1 (endoplasmic reticulum to nucleus signaling 1): PMID 22993695, 22359644, 22359644, 23812398, 23812398
- NPRL3 (NPR3 like, GATOR1 complex subunit): PMID 23683896, 22785561, 23757021, 22986789, 23621321, 23373699
- INS (insulin): PMID 21435542, 24027012, 22392497, 23678026, 20493573, 20516365
- IL10 (interleukin 10): PMID 19766270, 19766270, 21930261, 21225299, 22245539
- TRPV5 (transient receptor potential cation channel subfamily V member 5): PMID 24299221, 20199623, 20807338, 20543092, 21985584, 20530195
- ETF1 (eukaryotic translation termination factor 1): PMID 23653629, 22563431, 23847936, 21994175, 23718541, 23435661
- CASP3 (caspase 3): PMID 20478357, 21503676, 21451968, 21751079, 21751079, 23872100
- MAPK3 (mitogen-activated protein kinase 3): PMID 23781879, 23153222, 20167798, 20170098, 21771211, 24206072
- CROT (carnitine O-octanoyltransferase): PMID 22507449, 22847334, 21088900, 24737571, 21110110, 20454964
- CYREN (cell cycle regulator of NHEJ): PMID 22377348, 24951163, 20877732, 21209991, 23900995, 21179508
- POMC (proopiomelanocortin): PMID 22004157, 23931265, 21864649, 20889140, 22068146
- TNF (tumor necrosis factor): PMID 20057458, 21791013, 22125445, 22125445, 24193355, 20298761
- OPTN (optineurin): PMID 22334687, 22836499, 24319082, 23615468, 21930261, 21225299
- SLC25A20 (solute carrier family 25 member 20): PMID 24095667, 20581431, 23918959, 21946116, 24660631, 24920452
- TAOK1 (TAO kinase 1): PMID 23062058, 24712652, 21831328, 23219581, 20876710, 23604717
- SALL1 (spalt like transcription factor 1): PMID 21726597, 22429926, 22282742, 23930629, 22313929, 20860046
- HPD (4-hydroxyphenylpyruvate dioxygenase): PMID 23634775, 21505863, 23847936, 20381366, 19669952, 23350274
- ACKR5 (atypical chemokine receptor 5): PMID 21462317, 22139963, 21393550, 23143790, 22033411, 22033411
- FEA (F9 embryonic antigen): PMID 23724203, 23973087, 23915820, 23706694, 22595741, 22920538
- ARSA (arylsulfatase A): PMID 21307305, 22222427, 21755814, 21906954, 24461446, 23228932
- CBLL2 (Cbl proto-oncogene like 2): PMID 21628629, 22383540, 21221134, 21057210, 22706448, 21203445
- OPRM1 (opioid receptor mu 1): PMID 23956694, 22144799, 24082569, 19818487, 20978646, 21528685
- NHS (NHS actin remodeling regulator): PMID 24922994, 22369511, 21869770, 23146114, 21652750, 24071670
- PR@: PMID 20620838, 23961939, 20798987, 20374532, 24118790, 19937312
- PRDX2 (peroxiredoxin 2): PMID 23953991, 24786101, 23948081, 22899070, 20156185, 21147536
- STIP1 (stress induced phosphoprotein 1): PMID 24754716, 21702678, 22509115, 23844265, 24212992
- FES (FES proto-oncogene, tyrosine kinase): PMID 20946900, 20812255, 21614522, 21287164, 24643453
- PPARG (peroxisome proliferator activated receptor gamma): PMID 22658342, 22716278, 21082302, 24927024, 21677486, 23110215
- BTF3P11 (basic transcription factor 3 pseudogene 11): PMID 21462317, 23594090, 21771211, 23636419, 24976684
- CANX (calnexin): PMID 22263331, 21925721, 23802641, 22509115, 24212992
- IRF6 (interferon regulatory factor 6): PMID 21793936, 22507449, 23306703, 23219581, 23850644, 21966916
- ATP8A2 (ATPase phospholipid transporting 8A2): PMID 24100325, 21670306, 20560326, 21036874, 19948161, 21534978
- NFKB1 (nuclear factor kappa B subunit 1): PMID 20007767, 20298761, 20080359, 20133229, 20089365
- ACO1 (aconitase 1): PMID 22967791, 23872100, 23069012, 23376588, 23376588, 20820802
- YWHAG (tyrosine 3-monooxygenase/tryptophan 5-monooxygenase activation protein gamma): PMID 22154022, 24071670, 23543512, 21681549, 24190973
- GPX1 (glutathione peroxidase 1): PMID 20135040, 21086178, 23948081, 20133229, 23579392
- BBS9 (Bardet-Biedl syndrome 9): PMID 23597906, 21956658, 21185196, 23777611, 20602981, 20412202
- ACP1 (acid phosphatase 1): PMID 20560978, 24564493, 22133902, 23305444, 24180557, 20167798
- STAT3 (signal transducer and activator of transcription 3): PMID 24402062, 24402062, 24402062, 21618433, 21618433, 21788134
- MMP9 (matrix metallopeptidase 9): PMID 20557403, 24265116, 24703325, 22745359, 22745359
- HSPA4 (heat shock protein family A (Hsp70) member 4): PMID 21782002, 24923602, 20877159, 23069012, 20349142, 24639513
- REG3A (regenerating family member 3 alpha): PMID 23273492, 20696485, 22885491, 24204646, 24948980, 22033411
- ACACA (acetyl-CoA carboxylase alpha): PMID 21973266, 21951173, 20560326, 22694163, 20137961, 24414168
- PDC (phosducin): PMID 22583586, 23777411, 22275512, 21724091, 20660227
- IL6 (interleukin 6): PMID 22856259, 21792744, 22211666, 22392497, 23305444, 24092407
- BCL2 (BCL2 apoptosis regulator): PMID 22967791, 23847403, 24582986, 23569726, 23872100, 24854462
- CAD (carbamoyl-phosphate synthetase 2, aspartate transcarbamylase, and dihydroorotase): PMID 20459202, 23981211, 19857888, 23639702, 24455061, 21335796
- APEX1 (apurinic/apyrimidinic endodeoxyribonuclease 1): PMID 21665263, 23229264, 20089060, 23416195, 23479061, 21973182
- IGLL2P (immunoglobulin lambda like polypeptide 2, pseudogene): PMID 21062965, 22003807, 24494275, 23724549, 24055661
- AMY2A (amylase alpha 2A): PMID 23961939, 20621100, 21358272, 22412891, 20396965, 21357645
- PNPLA3 (patatin like domain 3, 1-acylglycerol-3-phosphate O-acyltransferase): PMID 22357964, 23948064, 24255104, 20231565, 23370525
- IMMT (inner membrane mitochondrial protein): PMID 21071769, 21166269, 23746629, 20214971, 22264295, 21166271
- FABP4 (fatty acid binding protein 4): PMID 23847936, 21994175, 20728241, 23951228, 21041975, 23201563
- FLT3LG (fms related receptor tyrosine kinase 3 ligand): PMID 23713806, 22313271, 22313276, 22221200, 24966741, 22287963
- SHCBP1 (SHC binding and spindle associated 1): PMID 24913046, 22579359, 22712390, 23593220, 22292528, 21088909
- TAT (tyrosine aminotransferase): PMID 22712390, 20576504, 24490547, 23673485, 23167195
- GYPE (glycophorin E (MNS blood group)): PMID 22080599, 21625173, 19916736, 22425978, 21438674
- TNFSF11 (TNF superfamily member 11): PMID 23880264, 23594090, 21771211, 23636419, 24854462, 24976684
- PPT1 (palmitoyl-protein thioesterase 1): PMID 21496661, 20140043, 20869040, 21830953, 24782872
- DNMT1 (DNA methyltransferase 1): PMID 21793955, 23946581, 21718373, 22762180, 23386930, 24772264
- NLRP1 (NLR family pyrin domain containing 1): PMID 25010573, 24418554, 19947982, 22610487, 23257077, 22794915
- MSC (musculin): PMID 24233197, 24461945, 24469119, 21347911, 21574838
- ALB (albumin): PMID 21676661, 22211666, 24388826, 24882550, 21955219, 23992204
- HBB (hemoglobin subunit beta): PMID 20204833, 23870608, 20516365, 24255104, 20231565
- REXO1L1P (REXO1 like 1, pseudogene): PMID 23634840, 22229406, 23527794, 21112120, 23948081, 24859709
- SLC25A16 (solute carrier family 25 member 16): PMID 20005596, 21691709, 23987088, 23803653, 23469243, 20495947
- NDUFA5 (NADH:ubiquinone oxidoreductase subunit A5): PMID 23173435, 20363611, 20448465, 20695438, 24185215, 20181750
- MPO (myeloperoxidase): PMID 21132425, 22057329, 24469731, 22567327, 24603484, 23380961
- DSC2 (desmocollin 2): PMID 20428041, 22473354, 21734981, 22883480, 21093555
- CYLD (CYLD lysine 63 deubiquitinase): PMID 23724217, 22876021, 23593173, 22282758, 23254399, 24911968
- AURKB (aurora kinase B): PMID 21299658, 23415333, 23148462, 23425101, 23953991, 22517326
- PTGS1 (prostaglandin-endoperoxide synthase 1): PMID 20206264, 22320344, 21360823, 21831328, 22313179, 24976684
- ABCA1 (ATP binding cassette subfamily A member 1): PMID 20537040, 21421419, 23603961, 20663089, 21691709, 23532072
- DNAI1 (dynein axonemal intermediate chain 1): PMID 21595875, 20012170, 23757404, 20921422, 22624662, 22466450
- CCL5 (C-C motif chemokine ligand 5): PMID 21393550, 22683935, 23143790, 20432237, 20432237, 20488241
- ARC (activity regulated cytoskeleton associated protein): PMID 24939265, 21648064, 23653900, 24147744, 24355507, 22906039
- PNMA2 (PNMA family member 2): PMID 20718213, 24354862, 20437728, 22313929, 24036977, 20157650
- PRSS3 (serine protease 3): PMID 25068644, 20735473, 21926334, 22694163, 23658754, 20525855
- OTOR (otoraplin): PMID 24620508, 22930766, 22578663, 23758333, 24037068
- ROS1 (ROS proto-oncogene 1, receptor tyrosine kinase): PMID 23518582, 24420701, 21051935, 24586453, 21086178, 23479061
- MINDY3 (MINDY lysine 48 deubiquitinase 3): PMID 23173744, 21637971, 21882051, 21979309, 23597961
- LDHA (lactate dehydrogenase A): PMID 21376959, 21711652, 21969311, 19948161, 22342953, 20826133
- CHUK (component of inhibitor of nuclear factor kappa B kinase complex): PMID 24204831, 21831328, 21303813, 21303813, 24265116, 20080359
- RUNX2 (RUNX family transcription factor 2): PMID 21116675, 20416522, 20940356, 24881262, 20457303, 23083806
- DHX40 (DEAH-box helicase 40): PMID 21193574, 20573705, 21900271, 22750992, 20367470, 24420860
- WDTC1 (WD and tetratricopeptide repeats 1): PMID 23724549, 22967791, 23872100, 22122360, 24324742, 23102217
- VEGFA (vascular endothelial growth factor A): PMID 21513471, 22240749, 21828260, 22716278, 22716278, 23483185
- DECR1 (2,4-dienoyl-CoA reductase 1): PMID 20163553, 24386397, 20199623, 21447999, 23264520, 22447493
- KRIT1 (KRIT1 ankyrin repeat containing): PMID 21335796, 20481288, 23566536, 22141232, 20552087, 21722950
- AGRP (agouti related neuropeptide): PMID 24602520, 21382026, 21232637, 22779380, 24886444, 20230962
